Organism: Mus musculus
Source: miEAA, miRBase Seed family mature

microRNAs (1):
- mmu-miR-701-3p

microRNA set: AUCUAUU
